Organism: Homo sapiens
Source: KEA3, Cheng.KSIN library
Content: kinase-substrate interactions compiled by Cheng and colleagues

Substrates (28):
- AGO2 (argonaute RISC catalytic component 2)
- AKT1 (AKT serine/threonine kinase 1)
- ALOX5 (arachidonate 5-lipoxygenase)
- ARPC5 (actin related protein 2/3 complex subunit 5)
- BAG2 (BAG cochaperone 2)
- BCL2L1 (BCL2 like 1)
- CDC25B (cell division cycle 25B)
- CDC25C (cell division cycle 25C)
- CREB1 (cAMP responsive element binding protein 1)
- EEF2K (eukaryotic elongation factor 2 kinase)
- HSF1 (heat shock transcription factor 1)
- HSPB1 (heat shock protein family B (small) member 1)
- KRT18 (keratin 18)
- KRT20 (keratin 20)
- LIMK1 (LIM domain kinase 1)
- LSP1 (lymphocyte specific protein 1)
- MDM2 (MDM2 proto-oncogene)
- PARN (poly(A)-specific ribonuclease)
- PIAS1 (protein inhibitor of activated STAT 1)
- PLK1 (polo like kinase 1)
- RCSD1 (RCSD domain containing 1)
- RTN4 (reticulon 4)
- SRF (serum response factor)
- TH (tyrosine hydroxylase)
- TP53 (tumor protein p53)
- TSC2 (TSC complex subunit 2)
- YWHAZ (tyrosine 3-monooxygenase/tryptophan 5-monooxygenase activation protein zeta)
- ZFP36L1 (ZFP36 like 1 zinc finger CCCH-type)

Kinase: MAPKAPK2 (MAPK activated protein kinase 2)
